# GTPase regulator activity (GO:0030695)

Organism: Caenorhabditis elegans
Source: WormEnrichr library GO Molecular Function AutoRIF Predicted zscore
Set type: genes predicted for the term from their co-expression with genes already linked to it

Genes (200):
acy-1, syg-2, ctbp-1, jmjd-3.1, lin-59, unc-80, ceh-20, W03G11.4, daf-3, nhr-1, ptp-3, cls-3, vab-1, dpy-21, unc-10, ttyh-1, F52G3.1, hda-4, lad-2, F47G4.4, gogo-1, ftt-2, lin-14, afd-1, cam-1,
unc-41, mig-38, K05F1.6, C05E11.3, twk-2, sma-9, set-16, grk-1, jac-1, ten-1, Y64G10A.7, egl-2, rpm-1, fmil-1, Y54G2A.26, egl-30, unc-70, F54C8.6, let-526, nrx-1, gpb-1, sup-12, klc-2, gbb-1, syg-1,
unc-1, chd-7, sup-37, nsy-1, unc-73, toca-1, Y43F8C.3, pqn-41, ccb-1, hst-3.2, C35E7.4, coh-1, jip-1, max-1, magi-1, Y73F8A.5, K09F5.6, cdh-9, F57A8.1, sad-1, unc-103, bug-1, mpz-1, zfp-1, W06H8.6,
ldb-1, F57G12.1, gei-4, flcn-1, ptp-1, cbp-1, baz-2, C29H12.6, cpna-5, F33G12.6, unc-26, C34F6.9, gei-8, miz-1, zag-1, ddr-2, mig-15, jph-1, sdn-1, qui-1, lrch-1, bam-2, tag-278, dgk-3, ncam-1,
ptrg-1, hmr-1, unc-79, dgk-1, ddr-1, sam-10, C17H11.6, attf-4, C52B9.8, cest-19, B0198.3, vab-3, dip-2, tol-1, madd-2, mig-10, ceh-6, syd-2, rig-1, agr-1, ttx-1, kal-1, F10E7.9, jnk-1, daf-19,
F46H5.4, elks-1, F28E10.1, aex-3, cfi-1, dsh-1, scd-1, dep-1, nhl-3, zoo-1, apb-1, unc-33, unc-44, apl-1, ebax-1, Y67D8C.9, alg-1, T28D6.4, egl-27, plx-2, dlg-1, syd-1, slo-1, dpy-27, unc-16,
rgs-6, ZK287.1, wdfy-3, K10C3.4, nlr-1, R04E5.8, din-1, daf-1, Y39G10AR.11, lin-17, hlh-30, egl-19, ttbk-7, alr-1, che-3, dys-1, unc-2, M03C11.1, inx-1, F26F12.3, dpy-22, apa-2, zfh-2, rgs-1, C02B10.3,
pha-4, anoh-2, spc-1, Y97E10AR.1, mapk-15, M02E1.1, F54E4.3, C16H3.3, unc-18, shn-1, mab-20, pros-1, ncx-3, grdn-1, ajm-1, lgl-1, set-19, mbk-2, hpk-1, F38B6.6, frm-3, C11E4.6, sax-3, fmi-1, pac-1
